Organism: Homo sapiens
Source: Harmonizome dataset CCLE Cell Line Gene CNV Profiles
Set type: cell line
Association: gene-cell line associations by copy number variation of gene across cell lines
Measurement: copy number variation by microarray

High copy number (938):
DEFB110, DEFB113, DEFB112, DEFB114, TFAP2D, TFAP2B, CRISP1, DEFB133, GSTA3, GSTA5, GSTA7P, RPS16P5, GSTA4, CILK1, FBXO9, GSTA1, GCM1, MIR5685, ELOVL5, ANKRD30A, PAQR8, EFHC1, LOC730101, TRAM2, TMEM14A,
KLHL31, GCLC, MLIP-IT1, LRRC1, CERS6-AS1, MIR4774, DHRS9, TINAG, CERS6, MIR206, IL17F, IL17A, MIR133B, MCM3, SPC25, G6PC2, NOSTRIN, ABCB11, IQSEC3, CXCL2, PPBPP2, CXCL3, STK39, PARM1, PDCL3,
MTMR3, BTC, RFPL1S, RFPL1, ZNRF3-AS1, CXCL5, PPBP, PF4, CXCL1, PF4V1, C22orf31, ZNRF3, EPGN, LRP2, PKHD1, EREG, AMTN, MIR3199-2, MIR3199-1, PITPNB, TTC28-AS1, RUFY3, PRR27, CSN1S2BP, SMR3B,
MUC7, FDCSP, ODAM, CABS1, OPRPN, CSN3, DCK, GRSF1, RHBDD3, EMID1, ENAM, JCHAIN, UTP3, AMBN, SMR3A, CXCL8, KREMEN1, EYS, XBP1, CXCL6, AFM, COX18, LOC728040, ALB, AFP,
AREG, NIPSNAP1, THOC5, UQCR10, CABP7, MN1, MOB1B, MIR3653, SNORD125, AP1B1, RASSF6, GAS2L1, RASL10A, EWSR1, CCDC117, HSCB, ANKRD17, TECRL, DNAJC15, NF2, CHEK2, NPAS2, GC, ZMAT5, ASCC2,
NPFFR2, MTHFD2L, SFTPA2, ADAMTS3, MIAT, SF1, PYGM, MIR548J, TMEM191C, TBC1D3B, MEN1, MAP4K2, C19orf53, YJU2B, MRI1, CRYBA4, ZSWIM4, HPS4, SRRD, TFIP11, BID, TPST2, BCL2L13, PI4KAP2, ASPHD2,
CDC42BPG, ATP6V1E1, MLIP, CRYBB1, MIR194-2, MIR192, MIR3198-1, MUC4, MIF, MIF-AS1, PTPN5, CACNA1A, LINC00865, ZNF488, GPHA2, PPP2R5B, EHD1, LOC100128531, CRYBB2, ACTR1B, COX5B, LOC100130849, ARL2, TMEM86A, RPP30,
ANKRD1, EIF5AL1, HTR7, NUDT9P1, CEP55, LINC00502, GRK3, PPP1R3C, TNKS2, FGFBP3, KIF20B, FLJ37201, BTAF1, LHFPL7, MIR107, MARK2P9, PANK1, SAC3D1, SNX15, ARL2-SNX15, MAJIN, BATF2, ATG2A, CYP26A1, CYP26C1,
HHEX, SLC22A6, SLC2A11, DERL3, DNTT, OPALIN, NAALADL1, MARCHF5, CRYBB3, TM9SF3, TLL2, SPTY2D1, MISFA, LDHAL6A, TSG101, UEVLD, TPH1, CPEB3, IGSF22, C22orf15, VPREB3, CHCHD10, ZNF70, BEND3P3, COL21A1,
LDHC, GDF2, GDF10, HLA-DRB5, CYP2C8, CYP2C9, FAU, MRPL49, ZNHIT2, TM7SF2, PCGF5, RBP3, CDCA5, ZFPL1, VPS51, CATSPERH, CYP2C18, TOP1P2, PIWIL3, SAA3P, MRGPRX3, SAA1, HPS5, MYOF, KIAA1671,
SYVN1, SLC16A12, SGSM1, IFIT5, IFIT1B, IFIT1, MRGPRX4, SAA2, LOC494141, SAA4, SAA2-SAA4, KCNC1, EXOC6, MYOD1, PEX26, SLC3A2, CHRM1, SNORD26, SNORD30, SNORD31, SNHG1, SNORD22, SNORD28, SNORD29, SNORD25,
SNORD27, PIK3AP1, ENTPD1, BLNK, MIR4486, SERGEF, KIF11, MIR3157, NAV2-AS4, LGI1, RBP4, SLC22A8, PDE6C, SNRPD3, LRRC75B, HLA-DRB1, BMP5, E2F8, CSRP3, NAV2-AS5, ZDHHC13, MRGPRX2, HMGCLL1, SAAL1, CC2D2B,
MMP11, SLC22A24, SMARCB1, RGL4, MICAL3, FFAR4, HLA-DRB6, HECTD2, HECTD2-AS1, GTF2H1, CYP2C19, GGT1, PRIM2, POM121L10P, BCRP3, IFIT2, IFIT3, ABCC8, KCNJ11, IDE, SLIT1-AS1, LCOR, GUCD1, LIPA, RHD,
SEZ6L, NCR3LG1, CAPN1, SPDYC, TUBA8, LOC100126784, MIR4694, LDHA, FRA10AC1, ZNF518A, USH1C, ACSM6, PDLIM1, FLJ41941, MIR648, HCG23, BTNL2, HLA-DRA, GUSBP11, HPVC1, OR7E14P, DBX1, MIR139, PDE2A, CES5AP1,
DKFZp434L192, MIR4679-1, MIR4679-2, FAS, FAS-AS1, ACTA2, PIPSL, ADM, NUCB2, PIK3C2A, RPS13, NOC3L, HELLS, PLCE1-AS1, CH25H, LYVE1, SLC22A20P, FRAT1, ARHGAP22, MTRNR2L8, MIR4485, RNF141, ARHGAP19, IGLL1, ZDHHC8BP,
HSF2, SERINC1, HCRTR2, GFRAL, SLC4A4, ARAP1, LOC650226, ALDH18A1, TCTN3, C11orf58, RELA, MIR4489, AMPD3, RPL13AP5, SLC35G1, UPB1, SORBS1, TMEM273, FAM170B-AS1, FAM170B, MIR4294, VSTM4, LIPM, LIPJ, LIPN,
LIPF, TBC1D12, RNLS, SLC22A25, MARVELD1, MAPK8, TMEM121B, MIR4690, SIPA1, C10orf62, ANKRD2, IRAG1-AS1, PLCE1, FRAT2, MMS19, LIPK, TSBP1, ADORA2A, ADORA2A-AS1, SLC25A45, TIGD3, PCNX3, DPF2, PHKG1, SUMF2,
TNNT3, PLEKHA7, LRRC18, CECR2, CTR9, EIF4G2, SNORD97, IL17RA, HDHD5, HDHD5-AS1, SLC6A5, ADA2, CECR3, MIR4678, ANKRD22, IRAG1, CCNJ, SUSD2, LOC401134, ATG16L2, MIR4692, STARD10, GGT5, SLC22A10, ZFYVE27,
SFRP5, SACK1B, POM121L9P, MORN4, PI4K2A, CDC42EP2, HOGA1, UBTD1, MIR346, TIMM23, BET1L, CIMAP1A, RRP12, MMP13, HTATIP2, MINPP1, SLC22A9, GPSM3, AGER, RNF5, PBX2, AGPAT1, NOTCH4, DDT, TTC28,
CHCHD2, NUPR2, ENTPD1-AS1, SNORA15, CCT6A, GAB4, PSPH, NIPSNAP2, RGR, SEPTIN14, MRPS17, INPPL1, PHOX2A, ZNF713, FOLR2, GPR15LG, GHITM, KCNQ1DN, KCNQ1OT1, MRPL23, LRIT2, LRIT1, MIR675, H19, MRPL23-AS1,
TNNI2, SYT8, EGFL8, ZBED5, ZBED5-AS1, WDFY4, DDTL, IFITM10, CTSD, PKIB, OPN4, GLUD1, MMRN2, SNCG, ADIRF, LOC100507547, PRRT1, PPT2-EGFL8, FKBPL, PPT2, FOLR3, FOLR1, KCNQ1, SFTPA1, KLLN,
CFL1P1, CSNK2A3, ATAD1, AVPI1, FBXW4P1, HSFY1P1, CFL1, MUS81, CTSW, CCDC85B, FIBP, EFEMP2, MMP10, WTAPP1, MMP3, MMP1, MMP12, FOSL1, POLA2, PGAM1, EXOSC1, C10orf71, ZDHHC16, GRID1-AS1, DYNC2H1,
OGDHL, C10orf53, CABIN1, CLPB, DRICH1, DRGX, TSSC4, CD81, FRMD8, TRPM5, FKBP9P1, PAPSS2, DCUN1D5, LINC00858, MIR4298, CDKN1C, KAT5, RNASEH2C, CECR7, PRMT3, CDHR1, FAM99A, SART1, LSP1, LGALS12,
PLAAT4, PLAAT2, WAPL, BMPR1A, AGAP11, FAM25A, LDB3, LAMTOR1, ANAPC15, PLAAT5, FAM245A, OVOL1, ZAP70, NLRP6, SNX32, PGBD3, PGGHG, IFITM5, FANCF, RIC8A, DUSP8, GSTT2B, KRTAP5-AS1, KRTAP5-1, KRTAP5-4,
KRTAP5-2, C11orf68, DRAP1, MMP8, NEAT1, SLC18A3, SLC25A1, ARHGAP19-SLIT1, CHAT, SLIT1, NAP1L4, CARS1, SNORA54, PHLDA2, MRGPRE, MRGPRG, MRGPRG-AS1, CLTCL1, PKP3, SIGIRR, MAP3K11, TSPAN32, C11orf21, ASCL2, IFITM2,
MSMB, ANO9, OSBPL5, SLC17A6, NCOA4, SLC67A1, SLC67A1-AS, CYP21A2, TNXA, CYP21A1P, C4A, WHR1, DXO, C4B_2, C4B, SKIC2, MIR1236, NELFE, SOX6, TSGA10IP, FAM89B, ZNRD2, ZNRD2-DT, PLAAT3, ANO5,
FAM99B, MRPL40, KRTAP5-6, IFITM3, IFITM1, KRTAP5-5, MIR3165, LRTOMT, CALCB, AP5B1, C22orf39, UFD1, SCT, CDHR5, DRD4, ERCC6, SIRT3, B4GALNT4, PTDSS2, LTA, KRTAP5-3, BRSK2, MIR612, CCDC179, SVIP,
GAS2, MMP27, OR7E12P, ZNF195, TSSK2, ESS2, GSC2, MIR4299, ART5, RAB36, BCR, EIF1AD, BANF1, CST6, CATSPER1, SNORD52, NEU1, SNORD48, HSPA1B, SNHG32, ZBTB12, HSPA1A, SLC44A4, EHMT2, CFB,
C2, HSPA1L, LSM2, KCNK7, EHBP1L1, ATP6V1G2-DDX39B, DDX39B, MCCD1, SNORD117, DGCR11, PSMD13, PTH, TMEM131, SPECC1L, ZFTA, RNH1, TOLLIP-DT, MUC2, TOLLIP, MUC5B, SLC25A22, POLR2L, CEND1, PNPLA2, SNORA52,
CD151, TSPAN4, PIDD1, RPLP2, CRACR2B, HRAS, LMNTD2, RASSF7, LRRC56, MIR210HG, MIR210, CALCA, CYP2R1, MUC6, CHID1, AP2A2, IRF7, DGCR6, INSC, EPS8L2, TMEM80, LOC171391, GATD1, AIF1, COA5,
UNC50, MGAT4A, DEAF1, LST1, LTB, NCR3, TNF, NFKBIL1, ATP6V1G2, SNORD84, CHRNA10, DGCR5, CCSER2, ATF6B, ART1, TMEM123, COPB1, TXNDC9, VARS1, GALNT18, HIRA, CCT8L2, PRODH, TPTEP1, FERMT3,
DGCR2, SPINDOC, NAV2, RTN3, RIC3, MICB, IL18BP, RNF121, OR5P3, NUMA1, C2orf15, MRPL30, LIPT1, MITD1, LMO1, PHRF1, LOC143666, CNGA3, INPP4A, XKR3, BAG6, USP18, TALDO1, SNORA38, PRRC2A,
CRACDL, TUB, FLRT1, EIF3F, NLRP10, VWA7, SAPCD1, OR10A6, OR10A3, NUP98, FCHSD2, OR56B1, OR5E1P, TRIM34, PSMA1, APOM, CLDN5, AGAP4, TSGA10, CDC45, VOPP1, GAL3ST3, SF3B2, STIP1, LINC00895,
OR52N4, TRPC2, LYG2, UBQLN3, UBQLNL, OR52H1, OR52E2, BMAL1, OR52A5, OR52A1, BTBD10, ATL3, LTBP3, LOC100129216, PDE3B, OR52B6, AFF3, LOC283299, OR52D1, GRID1, MMP7, OR6A2, TIMM10B, OR2AG1, ARFIP2,
ZNF214, RBMXL2, OR2AG2, NLRP14, OR2D2, OR10A4, OR10A2, TPP1, SBF2, RRP8, GVINP1, TAF10, DCHS1, DNHD1, ILK, OR10A5, GSTA2, EIF5B, TRIM5, OR2D3, TRIM22, RCOR2, MARK2, LANCL2, DDAH2,
CLIC1, MPIG6B, RHOG, PGAP2, MSH5-SAPCD1, MSH5, LOC100133315, MRPL17, MMP20, GPANK1, C6orf47, MIR4646, CSNK2B, LY6G5C, LY6G5B, OR56A1, WASHC2A, MIR4686, LYG1, MMP26, OR51L1, OR51B2, OR51B6, TSSC2, FAR1,
OR51B4, ANKRD62P1-PARP4P3, OR51M1, VWA3B, OR52J3, OR52L1, LY6G6C, LY6G6E, LY6G6F, LY6G6D, ABHD16A, SCYL1, HPX, RAB1B, KLC2, ZNF215, RRAS2, OR4S1, OR51Q1, HIC2, ASCL3, VPREB1, MIR4687, SYT9, MIR483,
TH, IGF2, IGF2-AS, INS-IGF2, INS, HBD, HBE1, OR56B4, OR56A3, HBBP1, OR56A5, HBB, OR51V1

Low copy number (461):
MIR4642, MIR500A, MIR188, GSPT2, MIR4647, MIR532, TMEM63B, MRPL14, AKAP4, SPATS1, CCNB3, USP27X, MIR501, KCNJ15, TMEM151B, MIR500B, NFKBIE, MIR502, PAGE1, USP27X-DT, SLC35B2, PAGE4, NUDT11, MIR362, SLC29A1,
HSP90AB1, MAGED1, MRPL9, MIR660, BMP15, C2orf92, TREM2, TREML3P, APOBEC2, TREM1, TDRG1, OARD1, TREML5P, UNC5CL, TREML4, NFYA, TREML1, TSPO2, TREML2, NCR2, MIR4641, PGC, TOMM6, FRS3, PRICKLE4,
GUCA1B, TAF8, MRPS10, BYSL, MED20, TBCC, UBR2, ATP6V0CP3, LRRC73, TJAP1, DLK2, LINC03040, POLR1C, YIPF3, XPO5, BICRAL, PEX39, RPL7L1, DNPH1, CRIP3, SLC22A7, ZNF318, TTBK1, PTCRA, CNPY3,
GNMT, PPP2R5D, MRPL2, MEA1, CUL7, PEX6, RRP36, KLHDC3, PTK7, KLC4, SRF, VEGFA, POLH, MAD2L1BP, GTPBP2, MRPS18A, RSPH9, USP49, BRK1, FANCD2OS, CIDECP1, EMC3, LOC401052, FANCD2, CAMK1,
BRPF1, OGG1, ARPC4, TADA3, CPNE9, CIDEC, PRRT3-AS1, CRELD1, PRRT3, JAGN1, IL17RE, VHL, CAV3, RPUSD3, MIR885, RPLP0P2, BTBD18, MED19, SELENOH, CTNND1, TMX2, CLP1, SERPING1, MIR130A, YPEL4,
SMTNL1, ZDHHC5, LINC00951, MIR586, CDC5L, ADGRF4, OPN5, ADGRF1, C6orf132, GHRL, GHRLOS, LINC00852, TFEB, MKRN2, TSEN2, TMEM40, MKRN2OS, RPL32, SNORA7A, CD8B, NUDT10, MOCS1, DRC5, DGKK, CAPN11,
FAM185A, FOXP4, GUCA1A, PRPH2, CUL9, TIMP4, LHFPL4, MTMR14, IL17RC, SSUH2, THUMPD3-AS1, SETD5, RAD18, THUMPD3, ADGRF2P, TTLL3, ARPC4-TTLL3, OOSP2, MS4A3, MS4A6A, TAMM41, OR6Q1, OR9I1, OR10W1, OR1S2,
OR1S1, OR9Q2, OR10Q1, OR5B17, OR5B3, OR5B2, OR5B12, GLYATL2, UBE2L6, OR5B21, TMX2-CTNND1, GLYAT, CNTF, LPXN, ZFP91, ZFP91-CNTF, RUNX2, MRPL16, OR10V1, MIR3162, OR4D11, OSBP, OR4D9, TCN1, PATL1,
GLYATL1, LINC00312, KIF6, OR4D10, SEC13, CCND3, ADCY10P1, OR5L1, OR5D13, OR5D14, AARS2, LINC01512, GKN1, KIT, MS4A2, OXTR, HRH1, SLC6A1-AS1, LINC00606, IRAK2, HRH4, IMPACT, OSBPL1A, CBLIF, STX3,
DTX4, MPEG1, OR10V2P, FAM111B, FAM111A, OR5A1, OR5A2, OR5AN1, OR4D6, LOC283194, TNFRSF21, PTCHD4, SHROOM4, OR9Q1, TATDN2, OR4C16, OR4C15, OR4A16, OR4A15, CAND2, ZNF423, TRERF1, LRRN1, PSMA8, SS18,
TRIM51HP, CNTN4-AS2, TRNT1, ABCC10, SMARCA4, RAF1, STAMBPL1, MIR4790, EDEM1, SLC6A1, BHLHE40, EGOT, AQP4, PCAT18, SUPT3H, CRBN, CLCN5, HCP5, HCG26, NEK11, MICA, ARL8B, BHLHE40-AS1, TAF4B, LMCD1,
IL5RA, DAAM2, AQP4-AS1, LOC729950, ZNF737, SLC6A11, VGLL4, ATP2B2, SETMAR, SYN2, CD2AP, SUMF1, PPARG, ZNF826P, KCTD1, ME3, TRIM48, LRFN2, ZNF804B, LINC00333, MDFI, SLC25A52, B4GALT6, MIR302F, ZNF521,
DSC2, DSC1, CYP2A7, TRAPPC8, RNF125, RNF138, CHST9, TTR, DSC3, LOC100652770, CCZ1B, MEP1B, SRGAP3, DSG1, WBP11P1, DSG2, ZNF24, ZNF271P, ZNF396, INO80C, DSG3, LMCD1-AS1, MIR3975, MIR187, C18ORF21,
KLHL14, DSG4, CDH19, NXN, MAPRE2, MIR548AV, POU6F2, DTNA, GALNT1, SLC39A6, ELP2, MIR5011, DSEL, TPGS2, MIR4318, NOL4, KC6, PRKCZ, PIK3C3, PTPRK, CLIC5, ZNF397, ZSCAN30, ASXL3, MIR5583-2,
MIR5583-1, PPFIA2, SNRPN, SYT4, KIAA1328, MIR122, MIR3591, SERPINB2, HMSD, MC4R, SERPINB13, SERPINB12, PSTPIP2, SERPINB7, VPS4B, KDSR, SERPINB3, FECH, NARS1, SLC14A1, PMAIP1, ZCCHC2, TCF4, BOD1L2, ST8SIA3,
IQSEC1, MIR4319, LOC400654, CDH20, TXNL1, SERPINB4, EPG5, CCDC178, HAUS1, SIGLEC15, SERPINB10, RTTN, ZNF532, LOC100505549, LMAN1, GRP, RAX, SERPINB5, ARK2N, ATP5F1A, HDHD2, CDH7, CBLN2, LINC-ROR, ZPLD1,
CPLX4, OACYLP, LOC100505817, ONECUT2, PHLPP1, ELOA3DP, ELOA3P, ELOA3BP, ELOA2, MIR4743, MIR1539, SNORD58C, SNORD58A, RPL17, SNORD58B, RPL17-C18orf32, C18orf32, GRM7, MCTP1, IER3IP1, SERPINB8, MOCOS, ACAA2, SCARNA17, PDXDC1,
RELCH, ZBTB7C, ITPR1, TMX3, MIR4744, ARK2C, CD226, SMAD7, RNF152, ST8SIA1, SEC11C, LIPG, ATP8B1, LOC100505776, ALPK2, CNTN6, C18orf63, FBXO15, TIMM21, CYB5A, SOCS6, PIAS2, HSPB7, LOC400655, TNFRSF11A,
MBD1, CFAP53, CXXC1, SLC25A18, CNDP1, ZNF407-AS1, CNDP2, SMAD2, ST8SIA5, CHL1, RIT2

Gene list: HSC3
A immortal human tongue-derived cell line cell that has the characteristics: Human tongue squamous cell carcinoma cell line. HLA-A 2/24. TKG0484(Deposited from Tohoku Univ.). (Cell Line Ontology, CLO_0051569)
